Transcription factor: Zbtb26 (zinc finger and BTB domain containing 26)
Species: Mus musculus
Database: DoRothEA, low-confidence levels D and E
Confidence scale: A (highest, curated) to E (lowest, predicted from motifs or co-expression)

Confidence E, positive mode of regulation (165):
0610030E20Rik Abi2 Acvr2b Agbl3 Ago3 AI597479 Alg10 Ankrd49 Arl14ep Arl6ip6 Atg12 Atxn7l3b Bbs10 Bivm Casp8ap2 Ccdc39 Ccdc66 Ccdc82 Cdk13 Cep290 Cep44 Cep97 Cggbp1 Cibar1 Clk4
Cmtr2 Coa5 Cpox Dcaf17 Ddx17 Dido1 Dmtf1 Dmtf1l Dnajb14 Dnajc16 Dtwd1 E2f5 Edrf1 Epm2aip1 Ercc5 Etnk1 Fam219b Fbxo22 Gopc Gxylt1 Haus3 Haus6 Hectd2 Ice2 Ift80
Jrkl Kcnip4 Kctd7 Khdc4 Kif27 Kin Kmt5b Krit1 L3mbtl1 Lats1 Lipt1 Luc7l3 Map3k7 Mbd4 Med23 Med28 Mitd1 Morc3 Mosmo Mphosph8 Msl2 Mterf1a Mterf1b Mtx3 Nek9
Nkapd1 Nlk Nsd3 Nup42 Obi1 Paxbp1 Pdcd7 Phf10 Phip Pnisr Poli Ppwd1 Prpf4b Psip1 Pura Purb Pus7l Pygo1 Rbbp4 Rbm12b1 Rbm12b2 Rchy1 Resf1 Rgs17 Rnpc3
Rpap2 Rprd1a Rsbn1l Rwdd3 Sass6 Scai Sf3b1 Slc25a30 Snapc3 Snrnp48 Supt20 Tasor Tia1 Tial1 Tmem68 Trim52 Trim68 Trmt10b Trmt13 Ttc9c Tubd1 Tyw5 U2surp Ubxn2b Wdcp
Wdr5b Zbtb1 Zbtb34 Zc3h11a Zcchc9 Zfc3h1 Zfp11 Zfp12 Zfp14 Zfp169 Zfp182 Zfp24 Zfp248 Zfp260 Zfp280d Zfp286 Zfp322a Zfp354a Zfp354b Zfp354c Zfp383 Zfp397 Zfp445 Zfp507 Zfp512
Zfp558 Zfp606 Zfp62 Zfp623 Zfp638 Zfp644 Zfp654 Zfp78 Zfp90 Zkscan8 Zmym1 Zranb2 Zscan12 Zscan26 Zscan29
